# PD232365

Organism: Homo sapiens
Source: Probes & Drugs

Targets (6):
- RAB9A (RAB9A, member RAS oncogene family): biochemical pActivity 6.35
- DYRK1A (dual specificity tyrosine phosphorylation regulated kinase 1A): biochemical pActivity 6.72
- AMPC: biochemical pActivity 5.55
- POLB (DNA polymerase beta): biochemical pActivity 5.65
- NPC1 (NPC intracellular cholesterol transporter 1): biochemical pActivity 6.0
- PVDQ: biochemical pActivity 4.97
